CRTC3-AS1 (Homo sapiens): relations recorded in curated interaction databases

CRTC3-AS1 interacts with TRIM25 (BioGRID) [PMID 29117863].